Organism: Caenorhabditis elegans
Source: WormEnrichr library GO Molecular Function GeneRIF
Set type: genes linked to the term through PubMed papers that mention both

Genes (51):
skn-1, fem-2, mlc-4, mtm-3, pag-3, lim-9, cnp-3, dlk-1, ces-1, mtm-1, fem-1, tax-6, daf-16, lab-1, scpl-1, mtm-9, pbo-1, ida-1, unc-51, rpm-1, ced-12, mig-14, nhx-2, gsp-2, crtc-1,
let-92, let-502, ced-5, crh-1, hsp-90, mpz-1, pph-5, air-2, lem-4, unc-89, fem-3, mpk-1, air-1, rhgf-2, cdc-37, memi-1, cdc-25.1, mtm-6, rnt-1, pmk-1, vrk-1, ssup-72, hlh-11, wip-1, gmeb-1,
mex-5

Gene set: protein phosphatase binding (GO:0019903)
